LMO7
Homo sapiens, miEAA, NPInter mature

microRNAs (64):
- hsa-miR-135a-5p
- hsa-miR-136-3p
- hsa-miR-494-3p
- hsa-miR-584-5p
- hsa-miR-302a-3p
- hsa-miR-223-3p
- hsa-miR-92a-1-5p
- hsa-miR-338-3p
- hsa-miR-429
- hsa-miR-548s
- hsa-miR-555
- hsa-miR-517b-3p
- hsa-miR-217-5p
- hsa-miR-200b-3p
- hsa-miR-4259
- hsa-miR-3179
- hsa-miR-3171
- hsa-miR-374a-3p
- hsa-miR-20a-3p
- hsa-miR-10a-3p
- hsa-miR-1225-3p
- hsa-miR-380-3p
- hsa-miR-369-3p
- hsa-miR-3193
- hsa-miR-409-3p
- hsa-miR-3202
- hsa-miR-323a-3p
- hsa-miR-934
- hsa-miR-205-3p
- hsa-miR-3147
- hsa-miR-586
- hsa-miR-656-3p
- hsa-miR-2278
- hsa-miR-379-3p
- hsa-miR-106a-3p
- hsa-miR-33a-3p
- hsa-miR-181d-5p
- hsa-miR-182-3p
- hsa-miR-885-3p
- hsa-miR-3154
- hsa-miR-452-3p
- hsa-miR-1193
- hsa-miR-200a-3p
- hsa-miR-411-3p
- hsa-miR-135b-3p
- hsa-miR-607
- hsa-miR-589-3p
- hsa-miR-4275
- hsa-miR-944
- hsa-miR-421
- hsa-miR-655-3p
- hsa-miR-548b-3p
- hsa-miR-1305
- hsa-miR-105-3p
- hsa-miR-626
- hsa-miR-148b-3p
- hsa-miR-544a
- hsa-miR-500a-3p
- hsa-miR-126-3p
- hsa-miR-32-3p
- hsa-miR-1976
- hsa-miR-155-3p
- hsa-miR-218-2-3p
- hsa-miR-138-2-3p
